Organism: Homo sapiens
Source: Alliance of Genome Resources disease annotations
Evidence codes: IAGP association of genotype and phenotype

Associated genes (1):
- GABRB2 (gamma-aminobutyric acid type A receptor subunit beta2): implicated, IAGP

Disease: developmental and epileptic encephalopathy 92
A developmental and epileptic encephalopathy characterized by onset of seizures in infancy or early childhood, global developmental delay and variable intellectual disability that has material basis in heterozygous mutation in the GABRB2 gene on chromosome 5q34.
Identifier: DOID:0080471
Synonyms: DEE92; IECEE2; infantile or early childhood epileptic encephalopathy 2
Parent terms: is a autosomal dominant disease; is a developmental and epileptic encephalopathy
